Abo Incompatibility
Homo sapiens, Harmonizome dataset DisGeNET Gene-Disease Associations

Link: https://www.disgenet.org/browser/0/1/0/C0860218
Set type: disease
Association: gene-disease associations curated from genetic association studies
Measurement: genetic association by data aggregation from genome-wide association and other genetic association studies

Genes (13):
- ABO (ABO, alpha 1-3-N-acetylgalactosaminyltransferase and alpha 1-3-galactosyltransferase)
- CCL2 (C-C motif chemokine ligand 2)
- CD38 (CD38 molecule)
- G6PD (glucose-6-phosphate dehydrogenase)
- SLC6A3 (solute carrier family 6 member 3)
- SLCO1B1 (solute carrier organic anion transporter family member 1B1)
- TNF (tumor necrosis factor)
- UGT1A1 (UDP glucuronosyltransferase family 1 member A1)
- UGT1A10 (UDP glucuronosyltransferase family 1 member A10)
- UGT1A4 (UDP glucuronosyltransferase family 1 member A4)
- UGT1A6 (UDP glucuronosyltransferase family 1 member A6)
- UGT1A7 (UDP glucuronosyltransferase family 1 member A7)
- UGT1A8 (UDP glucuronosyltransferase family 1 member A8)
